GO term: paraxial mesoderm development
Species: Rattus norvegicus
Database: Gene Ontology annotations
Description: The process whose specific outcome is the progression of the paraxial mesoderm over time, from its formation to the mature structure. The paraxial mesoderm is the mesoderm located bilaterally adjacent to the notochord and neural tube.
Identifier: GO:0048339
Parent terms: is a mesoderm development; is a mesenchyme development
Child terms with annotated genes: paraxial mesoderm morphogenesis (13)
Aspect: biological process
Evidence codes: ISO sequence orthology

Genes annotated directly (2):
- Zic2 (Zic family zinc finger 2): involved in, ISO
- Zic3 (Zic family zinc finger 3): involved in, ISO

Genes annotated directly: acts upstream of or within, ISO (11):
Tead1, Yap1, Dll3, Tead2, Epb41l5, Tcf15, Nckap1, Fgfr1, Bmpr1a, Poglut1, Nup133

Further genes annotated to more specific terms (11):
Wnt5a, Smad2, Hnf1a, Exoc4, Foxc1, Smad3, Htt, Wnt3a, Lef1, Foxc2, Wnt11
